pattern specification involved in metanephros development
Rattus norvegicus, Gene Ontology annotations

Any developmental process that results in the creation of defined areas or spaces within the metanephros to which cells respond and eventually are instructed to differentiate.

Identifier: GO:0072268
Synonyms: metanephros pattern specification
Parent terms: is a pattern specification process; part of metanephros development
Child terms with annotated genes: metanephric capsule specification (1); proximal/distal pattern formation involved in metanephric nephron development (2)
Aspect: biological process
Evidence codes: ISO sequence orthology; ISS sequence or structural similarity

Genes annotated directly (2):
- Osr1 (odd-skipped related transcription factor 1): involved in, ISS; ISO
- Foxd1 (forkhead box D1): involved in, ISO

Further genes annotated to more specific terms (2):
Irx1, Irx2
